# hsa-miR-146a

Organism: Homo sapiens
Source: miRecords validated targets

Validated targets (38):
- PLEKHA4 (pleckstrin homology domain containing A4): PMID 19944095
- PDIK1L (PDLIM1 interacting kinase 1 like): PMID 19944095
- MCPH1 (microcephalin 1): PMID 19944095
- BRCA1 (BRCA1 DNA repair associated): PMID 18660546, 19944095
- KIF22 (kinesin family member 22): PMID 19944095
- MCM10 (minichromosome maintenance 10 replication initiation factor): PMID 19944095
- UHRF1 (ubiquitin like with PHD and ring finger domains 1): PMID 19944095
- IRAK1 (interleukin 1 receptor associated kinase 1): PMID 18759964
- LTB (lymphotoxin beta): PMID 19944095
- COL13A1 (collagen type XIII alpha 1 chain): PMID 19944095
- FADD (Fas associated via death domain): PMID 19965651
- CXCR4 (C-X-C motif chemokine receptor 4): PMID 18568019
- BRCA2 (BRCA2 DNA repair associated): PMID 18660546
- ATOH8 (atonal bHLH transcription factor 8): PMID 19944095
- STAT1 (signal transducer and activator of transcription 1): PMID 19333922
- TBP (TATA-box binding protein): PMID 20451497
- SDCBP2 (syndecan binding protein 2): PMID 19944095
- MCP2: PMID 20181935
- PBLD (phenazine biosynthesis like protein domain containing): PMID 19944095
- ELL3 (elongation factor for RNA polymerase II 3): PMID 19944095
- NFIX (nuclear factor I X): PMID 19944095
- VWCE (von Willebrand factor C and EGF domains): PMID 19944095
- MR1 (major histocompatibility complex, class I-related): PMID 19944095
- CDKN3 (cyclin dependent kinase inhibitor 3): PMID 19944095
- PEX11G (peroxisomal biogenesis factor 11 gamma): PMID 19944095
- POLE2 (DNA polymerase epsilon 2, accessory subunit): PMID 19944095
- CFH (complement factor H): PMID 19944095
- BLMH (bleomycin hydrolase): PMID 19944095
- CCNA2 (cyclin A2): PMID 19944095
- IRF5 (interferon regulatory factor 5): PMID 19333922
- TRAF6 (TNF receptor associated factor 6): PMID 18759964
- RAD54L (RAD54 like): PMID 19944095
- PRR15 (proline rich 15): PMID 19944095
- TMT1A (thiol methyltransferase 1A): PMID 19944095
- PA2G4 (proliferation-associated 2G4): PMID 19944095
- TMSB15A (thymosin beta 15A): PMID 19944095
- TRIM14 (tripartite motif containing 14): PMID 19944095
- TIMELESS (timeless circadian regulator): PMID 19944095
